NONHSAG031168
Homo sapiens, miEAA, NPInter mature

microRNAs (12):
- hsa-miR-1197
- hsa-miR-1271-3p
- hsa-miR-130a-3p
- hsa-miR-135b-5p
- hsa-miR-182-3p
- hsa-miR-23a-3p
- hsa-miR-23b-3p
- hsa-miR-23c
- hsa-miR-324-3p
- hsa-miR-491-3p
- hsa-miR-758-3p
- hsa-miR-96-5p
